# formation of anatomical boundary

Organism: Danio rerio
Source: ZFIN single-gene phenotypes, by affected structure or process
Aspect: biological process

The process in which the limits of an anatomical structure are generated. An anatomical structure is any biological entity that occupies space and is distinguished from its surroundings. Anatomical structures can be macroscopic such as a carpel, or microscopic such as an acrosome.

Genes whose perturbation gives this phenotype (1):
- prrc1 (proline-rich coiled-coil 1): (delayed) WT + MO1-prrc1 ZDB-PUB-080326-20; (delayed) prrc1<nksag020Gt/+> ZDB-PUB-080326-20; (delayed) prrc1<nksag020Gt/nksag020Gt> ZDB-PUB-080326-20

Further genes annotated to more specific terms (7):
mib1, pax2a, hdac1, epha4a, cdx4, rac3b, med12

Identifier: GO:0048859
Parent terms: is a anatomical structure formation involved in morphogenesis
Child terms with annotated genes: midbrain-hindbrain boundary initiation (1); rhombomere boundary formation (5); hindbrain-spinal cord boundary formation (1)
